Disease: malignant histiocytic disease
Species: Rattus norvegicus
Database: Rat Genome Database disease ontology annotations
Description: Distinctive neoplastic disorders of histiocytes. Included are malignant neoplasms of MACROPHAGES and DENDRITIC CELLS.
Identifier: DOID:2570
Synonyms: Malignant Histiocytic Disorder
Parent terms: is a histiocytosis; is a Neoplasms by Histologic Type
Child terms with annotated genes: histiocytic sarcoma (3); follicular dendritic cell sarcoma (1)
Evidence codes: ISS sequence or structural similarity

Genes annotated directly (1):
- Rcbtb2 (RCC1 and BTB domain containing protein 2): ISS from MouseDO

Further genes annotated to more specific terms (4):
Dclre1c, Rag1, Rag2, Stat3
